Disease: GM1 gangliosidosis type 3
Species: Mus musculus
Database: Alliance of Genome Resources disease annotations
Description: A GM1 gangliosidosis that is characterized by neurodegeneration and mild skeletal changes and with age at onset ranges from 3 to 30 years.
Identifier: DOID:0080489
Synonyms: adult GM1 gangliosidosis; adult-onset GM1 gangliosidosis; Gangliosidosis, Generalized GM1, Adult Type; Gangliosidosis, Generalized GM1, Chronic Type; Gangliosidosis, Generalized GM1, Type 3; Gangliosidosis, Generalized GM1, Type III
Parent terms: is a GM1 gangliosidosis
Evidence codes: IEA electronic annotation

Associated genes (1):
- Glb1 (galactosidase, beta 1): implicated via orthology, IEA based on GLB1 (Hsa)
